Phenotype: pectus carinatum
Species: Mus musculus
Database: Mouse Genome Informatics, Mammalian Phenotype annotations of single-gene genotypes
Description: a congenital deformity of the anterior chest wall characterized by outward protrusion of the sternum and/or adjacent ribs
Identifier: MP:0031277
Synonyms: keel chest; pigeon chest
Parent terms: is a abnormal chest morphology

Genes whose perturbation gives this phenotype (1):
- Ptpn11 (protein tyrosine phosphatase, non-receptor type 11): Ptpn11<tm4.2Bgn>/Ptpn11<+> PMID:21339643
